Gene list: TG(18:0/18:3(9Z,12Z,15Z)/20:5(5Z,8Z,11Z,14Z,17Z))
Species: Homo sapiens
Database: Harmonizome dataset HMDB Metabolites of Enzymes
Link: http://www.hmdb.ca/metabolites/HMDB45312
Set type: metabolite
Association: protein-metabolite associations by manual literature curation
Measurement: association by literature curation

Genes (34):
- CES1 (carboxylesterase 1)
- APOA4 (apolipoprotein A4)
- LPL (lipoprotein lipase)
- SLC27A1 (solute carrier family 27 member 1)
- DGAT1 (diacylglycerol O-acyltransferase 1)
- APOA1 (apolipoprotein A1)
- DGAT2 (diacylglycerol O-acyltransferase 2)
- LIPG (lipase G, endothelial type)
- APOA5 (apolipoprotein A5)
- PNLIPRP2 (pancreatic lipase related protein 2 (gene/pseudogene))
- PLB1 (phospholipase B1)
- CETP (cholesteryl ester transfer protein)
- APOB (apolipoprotein B)
- PNLIPRP1 (pancreatic lipase related protein 1)
- PNLIP (pancreatic lipase)
- MOGAT1 (monoacylglycerol O-acyltransferase 1)
- APOE (apolipoprotein E)
- CD36 (CD36 molecule (CD36 blood group))
- PNPLA4 (patatin like domain 4, phospholipase and triacylglycerol lipase)
- LIPF (lipase F, gastric type)
- MGLL (monoglyceride lipase)
- LIPE (lipase E, hormone sensitive type)
- APOC3 (apolipoprotein C3)
- MOGAT3 (monoacylglycerol O-acyltransferase 3)
- MTTP (microsomal triglyceride transfer protein)
- LIPC (lipase C, hepatic type)
- CPT2 (carnitine palmitoyltransferase 2)
- CPT1B (carnitine palmitoyltransferase 1B)
- LIPA (lipase A, lysosomal acid type)
- MOGAT2 (monoacylglycerol O-acyltransferase 2)
- PNPLA3 (patatin like domain 3, 1-acylglycerol-3-phosphate O-acyltransferase)
- CPT1A (carnitine palmitoyltransferase 1A)
- CEL (carboxyl ester lipase)
- P4HB (prolyl 4-hydroxylase subunit beta)
